GO term: PCNA complex
Species: Aspergillus nidulans FGSC A4
Database: Gene Ontology annotations
Description: A protein complex composed of three identical PCNA monomers, each comprising two similar domains, which are joined in a head-to-tail arrangement to form a homotrimer. Forms a ring-like structure in solution, with a central hole sufficiently large to accommodate the double helix of DNA. Originally characterized as a DNA sliding clamp for replicative DNA polymerases and as an essential component of the replisome, and has also been shown to be involved in other processes including Okazaki fragment processing, DNA repair, translesion DNA synthesis, DNA methylation, chromatin remodeling and cell cycle regulation.
Identifier: GO:0043626
Synonyms: PCNA homotrimer; proliferating cell nuclear antigen complex
Parent terms: is a DNA polymerase processivity factor complex; is a nuclear protein-containing complex
Aspect: cellular component
Evidence codes: IBA biological aspect of ancestor

Genes annotated directly (1):
- ANIA_10076 (vezatin family protein): part of, IBA
